Organism: Gallus gallus
Source: miRDB v6.0
Method: targets predicted by MirTarget, scored from 50 to 100; a score above 80 is most likely real

Predicted targets, score 80 to 90 (76):
- ABHD2 (abhydrolase domain containing 2)
- ANKRD1 (ankyrin repeat domain 1)
- ANKRD29 (ankyrin repeat domain 29)
- AP1AR (adaptor related protein complex 1 associated regulatory protein)
- ATXN7L1 (ataxin 7 like 1)
- BBTN2 (butyrophilin 2, MHCB region)
- BNIP2 (BCL2 interacting protein 2)
- CCDC91 (coiled-coil domain containing 91)
- CDH8 (cadherin 8)
- CLDN18 (claudin 18)
- CLPX (caseinolytic mitochondrial matrix peptidase chaperone subunit)
- CLVS2 (clavesin 2)
- CNOT4 (CCR4-NOT transcription complex subunit 4)
- CREG2 (cellular repressor of E1A stimulated genes 2)
- CYSLTR2 (cysteinyl leukotriene receptor 2)
- DHRS13 (dehydrogenase/reductase 13)
- DRAM2 (DNA damage regulated autophagy modulator 2)
- EEF1AKMT1 (eukaryotic translation elongation factor 1 alpha lysine methyltransferase 1)
- EFR3A (EFR3 homolog A)
- EHD4 (EH domain containing 4)
- ELOVL3 (ELOVL fatty acid elongase 3)
- ERN1 (endoplasmic reticulum to nucleus signaling 1)
- FGD6 (FYVE, RhoGEF and PH domain containing 6)
- FRRS1L (ferric chelate reductase 1 like)
- FRYL (FRY like transcription coactivator)
- GLP2R (glucagon-like peptide 2 receptor)
- GPR146 (G protein-coupled receptor 146)
- GUCD1 (guanylyl cyclase domain containing 1)
- HLCS (holocarboxylase synthetase)
- IL8L2 (interleukin 8 like 2)
- IRF1 (interferon regulatory factor 1)
- ITIH5 (inter-alpha-trypsin inhibitor heavy chain family member 5)
- KLF3 (Kruppel-like factor 3 (basic))
- KNL1 (kinetochore scaffold 1)
- LMO7 (LIM domain 7)
- LOC421125 (transmembrane protein 68-like)
- LXN (latexin)
- MEOX2 (mesenchyme homeobox 2)
- MFSD4B (major facilitator superfamily domain containing 4B)
- MLXIP (MLX interacting protein)
- MPLKIP (M-phase specific PLK1 interacting protein)
- MRPL3 (mitochondrial ribosomal protein L3)
- MTG2 (mitochondrial ribosome associated GTPase 2)
- NAT8L (N-acetyltransferase 8 like)
- NRCAM (neuronal cell adhesion molecule)
- OSGIN2 (oxidative stress induced growth inhibitor family member 2)
- OVOA (ovomucin subunit alpha)
- PDIK1L (PDLIM1 interacting kinase 1 like)
- PEX11G (peroxisomal biogenesis factor 11 gamma)
- PFN2 (profilin 2)
- PRKCE (protein kinase C epsilon)
- PRRG1 (proline rich and Gla domain 1)
- PSD3 (pleckstrin and Sec7 domain containing 3)
- PURA (purine rich element binding protein A)
- RNF128 (ring finger protein 128, E3 ubiquitin protein ligase)
- RNF4 (ring finger protein 4)
- SCFD2 (sec1 family domain containing 2)
- SH3BP2 (SH3 domain binding protein 2)
- SHC1 (SHC adaptor protein 1)
- SLC35E3 (solute carrier family 35 member E3)
- SLC7A9 (solute carrier family 7 member 9)
- SNX16 (sorting nexin 16)
- SORL1 (sortilin related receptor 1)
- ST18 (ST18, C2H2C-type zinc finger)
- STK17A (serine/threonine kinase 17a)
- STX16 (syntaxin 16)
- TBL1XR1 (transducin beta like 1X receptor 1)
- TMEM132B (transmembrane protein 132B)
- TOM1L1 (target of myb1 like 1 membrane trafficking protein)
- TSHZ1 (teashirt zinc finger homeobox 1)
- TTPA (alpha tocopherol transfer protein)
- UNC79 (unc-79 homolog (C. elegans))
- UPF1 (UPF1, RNA helicase and ATPase)
- VAPA (VAMP associated protein A)
- VSTM2A (V-set and transmembrane domain containing 2A)
- WSCD2 (WSC domain containing 2)

Predicted targets, score 90 to 100 (28):
- ATP10B (ATPase phospholipid transporting 10B (putative))
- B3GALT2 (beta-1,3-galactosyltransferase 2)
- C2orf49 (C2orf49 homolog)
- CDH9 (cadherin 9)
- CNTN4 (contactin 4)
- COL4A1 (collagen type IV alpha 1 chain)
- CROT (carnitine O-octanoyltransferase)
- DCP2 (decapping mRNA 2)
- DESI2 (desumoylating isopeptidase 2)
- FAM126B (family with sequence similarity 126 member B)
- FAM78A (family with sequence similarity 78 member A)
- FBP2 (fructose-bisphosphatase 2)
- FYTTD1 (forty-two-three domain containing 1)
- GDNF (glial cell derived neurotrophic factor)
- KIF13B (kinesin family member 13B)
- KIF1B (kinesin family member 1B)
- KRAS (KRAS proto-oncogene, GTPase)
- LOC107049024 (protein TsetseEP-like)
- LPIN2 (lipin 2)
- LYN (LYN proto-oncogene, Src family tyrosine kinase)
- PACSIN1 (protein kinase C and casein kinase substrate in neurons 1)
- PCNX1 (pecanex 1)
- PHF12 (PHD finger protein 12)
- PLCB2 (phospholipase C beta 2)
- SCPEP1 (serine carboxypeptidase 1)
- SKI (SKI proto-oncogene)
- VCF1 (VCP nuclear cofactor family member 1)
- VPS37A (VPS37A subunit of ESCRT-I)

Transcript models since retired from RefSeq, score 80 or more (69):
- XM_001231540
- XM_003641349
- XM_003641730
- XM_004938065
- XM_004938639
- XM_004940521
- XM_004946457
- XM_004949600
- XM_015275131
- XM_015275284
- XM_015275533
- XM_015275780
- XM_015277097
- XM_015277531
- XM_015277532
- XM_015277823
- XM_015277824
- XM_015278046
- XM_015279006
- XM_015279888
- XM_015280202
- XM_015280228
- XM_015280371
- XM_015280515
- XM_015280580
- XM_015280683
- XM_015280706
- XM_015280708
- XM_015280741
- XM_015280850
- XM_015282211
- XM_015282793
- XM_015282794
- XM_015282841
- XM_015282842
- XM_015283123
- XM_015283642
- XM_015285785
- XM_015285786
- XM_015285787
- XM_015285788
- XM_015285789
- XM_015285895
- XM_015285896
- XM_015289465
- XM_015289467
- XM_015289468
- XM_015291515
- XM_015291897
- XM_015292092
- XM_015292337
- XM_015292472
- XM_015293181
- XM_015294014
- XM_015294155
- XM_015294156
- XM_015295973
- XM_015295976
- XM_015295979
- XM_015295982
- XM_015297961
- XM_015299020
- XM_015299021
- XM_015299022
- XM_015299023
- XM_415178
- XM_417236
- XM_418870
- XM_426077

microRNA: gga-miR-1397-5p
